# splicing factor binding

Organism: Bos taurus
Source: Gene Ontology annotations
Aspect: molecular function
Evidence codes: IEA electronic annotation

Binding to a protein involved in the process of removing sections of the primary RNA transcript to form the mature form of the RNA.

Genes annotated directly (3):
- RBM20 (RNA binding motif protein 20): enables, IEA
- RBM14 (RNA binding motif protein 14): enables, IEA
- SF3B5 (splicing factor 3b subunit 5): enables, IEA

Identifier: GO:1990935
Parent terms: is a protein binding
